# folate import across plasma membrane (GO:1904447)

Organism: Homo sapiens
Source: miEAA, GO Annotations indirect mature

microRNAs (42):
- hsa-miR-1238-5p
- hsa-miR-125b-5p
- hsa-miR-130a-3p
- hsa-miR-130b-3p
- hsa-miR-138-1-3p
- hsa-miR-146a-5p
- hsa-miR-16-5p
- hsa-miR-18a-3p
- hsa-miR-1909-5p
- hsa-miR-196a-5p
- hsa-miR-19a-3p
- hsa-miR-19b-3p
- hsa-miR-301a-3p
- hsa-miR-301b-3p
- hsa-miR-3613-3p
- hsa-miR-3666
- hsa-miR-3682-5p
- hsa-miR-4295
- hsa-miR-4422
- hsa-miR-449b-3p
- hsa-miR-4511
- hsa-miR-454-3p
- hsa-miR-4658
- hsa-miR-4668-5p
- hsa-miR-4713-5p
- hsa-miR-4758-5p
- hsa-miR-484
- hsa-miR-518a-5p
- hsa-miR-527
- hsa-miR-548e-5p
- hsa-miR-561-3p
- hsa-miR-580-3p
- hsa-miR-607
- hsa-miR-629-3p
- hsa-miR-6790-5p
- hsa-miR-6793-3p
- hsa-miR-6814-5p
- hsa-miR-6844
- hsa-miR-6867-3p
- hsa-miR-6895-5p
- hsa-miR-8081
- hsa-miR-93-5p
